# ABarppaapa

Organism: Caenorhabditis elegans
Source: Alliance of Genome Resources curated wild-type expression

Embryonic cell of lineage ABarppaapa fuses into embryonic large hypodermal syncytium hyp7.

Genes expressed here (3):
- egl-18 (Putative transcription factor egl-18): (Nematoda Life Stage, in situ reporter) PMID:11532911
- lat-1 (Latrophilin-like protein 1): (Nematoda Life Stage, in situ reporter) PMID:22938866
- elt-6 (Transcription factor elt-6): (Nematoda Life Stage, in situ reporter) PMID:11532911

Identifier: WBbt:0006180
Parent terms: is a embryonic cell; is a hyp7 precursor cell
